# MP_EMBRYO_TISSUE_NECROSIS

Organism: Mus musculus
Source: MSigDB 2026.2.Mm, Mammalian Phenotype Ontology

morphological changes resulting from pathological death of some or all embryo tissue; usually due to irreversible damage

Members (38):
- Ccdc59 (coiled-coil domain containing 59)
- Csk (c-src tyrosine kinase)
- Dlc1 (deleted in liver cancer 1)
- Dll4 (delta like canonical Notch ligand 4)
- Eng (endoglin)
- F2 (coagulation factor II)
- F3 (coagulation factor III, tissue factor)
- Fxn (frataxin)
- G6pdx (glucose-6-phosphate dehydrogenase X-linked)
- Gata1 (GATA binding protein 1)
- Gcm1 (glial cells missing homolog 1)
- Hsp90ab1 (heat shock protein 90 alpha (cytosolic), class B member 1)
- Isl1 (ISL1 transcription factor, LIM/homeodomain)
- Jag1 (jagged 1)
- Kdr (kinase insert domain protein receptor)
- Klf2 (Kruppel-like transcription factor 2 (lung))
- Map2k1 (mitogen-activated protein kinase kinase 1)
- Map3k7 (mitogen-activated protein kinase kinase kinase 7)
- Mttp (microsomal triglyceride transfer protein)
- Nfatc1 (nuclear factor of activated T cells, cytoplasmic, calcineurin dependent 1)
- Noa1 (nitric oxide associated 1)
- Numb (NUMB endocytic adaptor protein)
- Pisd (phosphatidylserine decarboxylase)
- Polr1d (polymerase (RNA) I polypeptide D)
- Ptpn9 (protein tyrosine phosphatase, non-receptor type 9)
- Rdh10 (retinol dehydrogenase 10 (all-trans))
- Rheb (Ras homolog enriched in brain)
- Runx1 (runt related transcription factor 1)
- Scn5a (sodium channel, voltage-gated, type V, alpha)
- Slc25a19 (solute carrier family 25 (mitochondrial thiamine pyrophosphate carrier), member 19)
- Slc8a1 (solute carrier family 8 (sodium/calcium exchanger), member 1)
- Supt20 (SPT20 SAGA complex component)
- Tal1 (T cell acute lymphocytic leukemia 1)
- Tcf7l2 (transcription factor 7 like 2, T cell specific, HMG box)
- Tek (TEK receptor tyrosine kinase)
- Tfrc (transferrin receptor)
- Tgfb1 (transforming growth factor, beta 1)
- Xbp1 (X-box binding protein 1)

Exact source: MP:0013241
